# positive regulation of rRNA processing

Organism: Caenorhabditis elegans
Source: Gene Ontology annotations
Aspect: biological process
Evidence codes: IBA biological aspect of ancestor; IMP mutant phenotype

Any process that activates or increases the frequency, rate or extent of rRNA processing.

Genes annotated directly (2):
- F49D11.10 (WD_REPEATS_REGION domain-containing protein): involved in, IBA
- nsun-5 (26S rRNA (cytosine-C(5))-methyltransferase nsun-5): involved in, IMP PMID:33289480

Identifier: GO:2000234
Parent terms: is a positive regulation of RNA metabolic process; is a regulation of rRNA processing
Regulates: positively regulates rRNA processing
